# excessive

Organism: Homo sapiens
Source: Harmonizome dataset GeneRIF Biological Term Annotations
Set type: biological term
Association: gene-biological term associations from literature-supported statements describing functions of genes
Measurement: association by literature curation

Genes (262):
SFTPD, CYSLTR2, SYT11, ITGB1BP1, TMPRSS6, FOSL1, CCND2, IL2RA, LEPR, NLRP3, ABCC11, MIR449A, APP, EP300, IL22, TRPV1, PPARG, CPSF6, CXCL8, ABAT, BRCA1, TP53, NFKB1, BDNF, UIMC1,
FGFR3, C7, FLT1, F12, SERPINF1, HSPA5, F3, GZMB, EPO, MIR146A, CPAP, SIRT1, RC3H1, ERO1A, MUC1, PTGIS, TTC5, CAPN2, FAS, POSTN, KMT2A, TLR4, STAT3, ADRB3, LDLRAD4,
CARD8, NUCB2, RHOA, ADIPOQ, TLR5, S100A9, ALOX5, RXRA, OGG1, HDAC9, IRF8, VCP, IL2, TAC1, CYP2C19, RAC1, DDIT3, HSF1, LHCGR, EIF2S1, NAMPT, CRP, DPP4, TNPO3, CDKN1A,
IFNA1, SUFU, COMT, DIO3, IL10, LOX, CFH, ELANE, PLAUR, LTB4R, TGFB3, AGTR1, NOTCH1, CD151, SMAD7, NPPA, EGFR, NDEL1, CCND1, PTX3, MMP1, NME1, PTH, PIK3CD, OLR1,
F2, CNR2, CACNA2D1, MIR9-1, TFPI, CDH13, GPX7, FASLG, IFIH1, IGFBP2, E2F1, AGT, GOT1, C4BPA, STAT1, SESN3, BUB1B, SPICE1, DIO2, F13A1, ADH1B, SOD1, TLR3, NEDD4, TNFSF11,
ACKR2, CYP3A4, ANGPT1, HBB, S100A12, CTSB, AGER, TNFRSF10B, MET, MAPK8, COL1A1, KCNQ1, CAT, FOXO1, PDCD1, MMP2, SGK1, TIMP1, MYD88, AR, SF3B1, INHBB, PPM1H, TGFB1, PI3,
HIF1A, NPR2, MMP9, SUMO4, CASR, PSEN1, MSX1, SLPI, NPC1L1, PRKDC, CFL1, BCL2, UBXN1, IGF1R, TNFSF13B, FLT3, PLK4, ADRB1, TLR9, CFTR, TNF, CUL1, GADD45A, GPT, LEP,
HAMP, CYBA, SLC6A4, F7, IDO1, VMA21, HMOX1, TRPS1, IGFBP4, MUS81, SAMSN1, ATG16L1, ADA, KRAS, F2RL1, HFE, MIR449B, FES, AKT1, WNT4, TERT, OTUD7B, ANGPT2, BMI1, ATM,
ITGA2, PLCG2, PCNA, NF1, ADH1C, PRSS8, PTGS2, KRT18, MAPK14, IRS1, CEP120, IFNB1, MIR155, VEGFA, IHH, DES, CCK, MIF, UCP2, IL6, GNB3, XRCC1, CYP2C9, PYGL, IL18,
FCRL3, ID1, FBH1, NR3C1, ORM1, TRPM7, AMH, LCN2, PRKAA1, DISC1, HMGB1, GJB2, FGFR1OP2, IL17A, CRHR1, ADRB2, SQSTM1, RHO, CCND3, ACLY, TERF1, PRKAG2, MYLK, THBD, AURKA,
MTTP, MPZ, VCAN, C5, FGF2, LAMTOR1, INHBA, MAOA, SH3GL1, AIMP2, FGF23, TNFSF10
